# ureteral obstruction

Organism: Homo sapiens
Source: Harmonizome dataset DISEASES Text-mining Gene-Disease Association Evidence Scores
Set type: disease
Association: gene-disease associations from automated text-mining of biomedical literature
Measurement: association by text-mining

Genes (221):
TGFB1, FN1, SMAD2, SMAD3, AQP2, CCN2, SMAD7, EDA, BMP7, CDH1, CCL2, AQP3, S100A4, REN, MPV17L, ACE, SERPINE1, SAMD7, SPP1, SMURF2, PCNA, TIMP1, TINAG, MMP2, CNPY3,
DNTT, AGTR1, ILK, CHRM3, HMOX1, DNAH8, RPS26P6, NPPC, KL, FERMT2, TBXAS1, CASP3, GAL3ST1, PAX2, MRC2, NOS3, ICAM1, NPR3, CPA6, STAT3, SELL, KNG1, BAX, HSPA4, MMP9,
BDKRB1, DCN, SERPINH1, PHB1, PTGS2, SGK1, SOD2, FUT8, NIBAN1, LEF1, TGFBR1, SLC12A3, LPAR4, NPPA, LCN2, THBS1, PTGER1, HPGD, DECR1, TNF, MUC20, TRPS1, CCL7, THY1, AGT,
AKT1, SLC22A8, WNT11, SMAD4, TIMP3, TIMP2, AZIN1, PPARG, SLC9A1, CCR1, AGTRAP, PLG, SEC23A, CAT, PDGFD, CLU, JUN, NOX4, NPTXR, WNT8B, STING1, KLF5, JAG1, NLRP3, FBXL20,
ST7, PDGFC, HBEGF, GAPDH, USF2, CCR2, IL18, RGCC, SLC12A1, NFE2, EIF2AK3, WTIP, APLNR, TLR4, MET, ARHGEF12, KLHL27, GJA4, PTGER2, CTDSP2, ACVR1C, BGN, CARD17P, SLC26A4, SUCLG2,
PDGFB, DACT3, ROBO2, KCP, RPS26, WNT9B, ATP6AP2, MAP2K3, MIR21, FZD3, ADM, PTGER3, SKP2, FGF7, GNRH1, CEBPB, ADAM19, UNK, ROCK1P1, IGF1, FOXC1, COL1A2, PEX6, AVP, CXCL16,
XCR1, STK10, CSF1R, SLC5A4, ROCK1, UNC93B1, SIGIRR, BMP6, VASH1, CD44, BST1, TNFSF12, MME, PRKN, MYOF, ALB, CHRD, IL17RA, CDKN1B, SIRT1, RAMP3, FBLN2, SMURF1, JAM3, SYVN1,
ADORA2A, LUM, P2RY6, MRC1, CLEC10A, ACTB, OGFR, PPAN, CCL13, AGTR2, WNT7B, PDGFRB, RBFOX1, VCAM1, CD68, KAT8, PDXP, MAPK8, S100G, PTGFR, OSMR, HDAC9, ACTG1, LGMN, GJD2,
CXCL1, CCR7, AP3B1, FST, P2RX4, AQP1, SERPINB8, DVL2, P2RX7, LPAR2, RAMP2, CCL21, TCF12, DES, ZBTB48, KEAP1, PPL, DCXR, CLCA4, RAMP1, SLC22A6
